# signal transduction (GO:0007165) (part 2 of 2)

Organism: Homo sapiens
Source: miEAA, GO Annotations indirect mature

microRNAs, continued:
hsa-miR-6859-5p, hsa-miR-4265, hsa-miR-1281, hsa-miR-331-3p, hsa-miR-574-5p, hsa-miR-518a-5p, hsa-miR-501-3p, hsa-let-7c-3p, hsa-miR-4738-3p, hsa-miR-4495, hsa-miR-524-5p, hsa-miR-4288, hsa-miR-125a-3p, hsa-miR-1910-3p, hsa-miR-4482-5p, hsa-miR-6728-3p, hsa-miR-6862-3p, hsa-miR-6827-3p, hsa-miR-1238-3p, hsa-miR-3165, hsa-miR-1914-5p, hsa-miR-1279, hsa-miR-6810-5p, hsa-miR-4690-3p, hsa-miR-500b-5p,
hsa-miR-585-5p, hsa-miR-548ad-5p, hsa-miR-3529-5p, hsa-miR-100-5p, hsa-miR-1255b-2-3p, hsa-miR-4691-3p, hsa-miR-940, hsa-miR-520c-3p, hsa-miR-223-3p, hsa-miR-6879-5p, hsa-miR-6084, hsa-miR-4662a-5p, hsa-miR-645, hsa-miR-4302, hsa-miR-3180-3p, hsa-miR-6511a-5p, hsa-miR-4656, hsa-miR-520f-5p, hsa-miR-5681b, hsa-miR-4685-3p, hsa-miR-510-5p, hsa-miR-4324, hsa-miR-93-5p, hsa-miR-6848-3p, hsa-miR-4797-5p,
hsa-miR-3913-5p, hsa-miR-3177-3p, hsa-miR-2681-3p, hsa-miR-20b-5p, hsa-miR-767-5p, hsa-miR-29b-2-5p, hsa-miR-6828-3p, hsa-miR-6843-3p, hsa-miR-548c-3p, hsa-miR-6513-5p, hsa-miR-152-5p, hsa-miR-6874-5p, hsa-miR-7978, hsa-miR-371b-5p, hsa-miR-6760-5p, hsa-miR-6876-5p, hsa-miR-7704, hsa-miR-4632-3p, hsa-miR-3169, hsa-miR-5571-5p, hsa-miR-4251, hsa-miR-1324, hsa-miR-6873-3p, hsa-miR-151b, hsa-miR-3065-5p,
hsa-miR-6081, hsa-miR-7109-3p, hsa-miR-449c-3p, hsa-miR-1269b, hsa-miR-5195-3p, hsa-miR-4454, hsa-miR-6774-5p, hsa-miR-660-3p, hsa-miR-33b-3p, hsa-miR-4776-5p, hsa-miR-6865-3p, hsa-miR-155-5p, hsa-miR-4720-5p, hsa-miR-1199-3p, hsa-miR-6864-5p, hsa-miR-27a-3p, hsa-miR-4429, hsa-miR-33a-5p, hsa-miR-1269a, hsa-miR-106a-3p, hsa-miR-4536-5p, hsa-miR-1243, hsa-miR-5196-3p, hsa-miR-570-5p, hsa-miR-6839-5p,
hsa-miR-3121-3p, hsa-miR-3134, hsa-miR-6804-5p, hsa-miR-4712-3p, hsa-miR-548l, hsa-miR-450a-5p, hsa-miR-4286, hsa-miR-7150, hsa-miR-3689a-3p, hsa-miR-4680-3p, hsa-miR-98-3p, hsa-miR-4508, hsa-miR-942-5p, hsa-miR-6811-5p, hsa-miR-154-5p, hsa-miR-8080, hsa-miR-548ae-5p, hsa-miR-6503-3p, hsa-miR-4742-5p, hsa-miR-6889-3p, hsa-miR-378f, hsa-miR-3197, hsa-miR-605-3p, hsa-miR-653-5p, hsa-miR-513b-5p,
hsa-miR-548q, hsa-miR-1245a, hsa-miR-2909, hsa-miR-1203, hsa-miR-7108-5p, hsa-miR-5047, hsa-miR-576-5p, hsa-miR-3064-3p, hsa-miR-5706, hsa-miR-433-3p, hsa-miR-4520-3p, hsa-miR-4711-5p, hsa-miR-4443, hsa-miR-6855-5p, hsa-miR-5087, hsa-miR-7973, hsa-miR-3681-5p, hsa-miR-608, hsa-miR-133a-3p, hsa-miR-4500, hsa-miR-548aj-5p, hsa-miR-34b-5p, hsa-miR-33b-5p, hsa-miR-376c-3p, hsa-miR-4695-5p,
hsa-miR-1537-3p, hsa-miR-548aa, hsa-miR-5687, hsa-miR-4766-5p, hsa-miR-6512-3p, hsa-miR-4637, hsa-miR-6076, hsa-miR-142-5p, hsa-miR-590-5p, hsa-miR-7111-3p, hsa-miR-4451, hsa-miR-664b-3p, hsa-miR-4803, hsa-miR-518f-3p, hsa-miR-26a-2-3p, hsa-miR-30c-2-3p, hsa-miR-548g-3p, hsa-let-7b-5p, hsa-miR-6777-3p, hsa-let-7f-2-3p, hsa-miR-6787-3p, hsa-miR-8071, hsa-miR-1273h-3p, hsa-miR-6720-5p, hsa-miR-548ag,
hsa-miR-5696, hsa-miR-516a-5p, hsa-miR-6770-5p, hsa-miR-4633-5p, hsa-miR-4479, hsa-miR-6754-5p, hsa-miR-6748-3p, hsa-miR-5681a, hsa-miR-3943, hsa-miR-520d-5p, hsa-miR-499b-5p, hsa-miR-6856-5p, hsa-miR-302b-5p, hsa-miR-4483, hsa-miR-548ay-5p, hsa-miR-448, hsa-miR-4519, hsa-miR-138-2-3p, hsa-miR-6515-3p, hsa-miR-212-5p, hsa-miR-3065-3p, hsa-miR-876-3p, hsa-miR-4772-3p, hsa-miR-3917, hsa-miR-766-3p,
hsa-miR-374a-3p, hsa-miR-4682, hsa-miR-219a-2-3p, hsa-miR-1182, hsa-miR-5192, hsa-miR-1253, hsa-miR-580-3p, hsa-miR-3622a-3p, hsa-miR-642a-3p, hsa-miR-6729-3p, hsa-miR-4418, hsa-miR-5695, hsa-miR-5583-5p, hsa-miR-210-3p, hsa-miR-4743-5p, hsa-miR-328-3p, hsa-miR-4799-5p, hsa-miR-6764-3p, hsa-miR-5590-3p, hsa-miR-888-3p, hsa-miR-425-3p, hsa-miR-8081, hsa-miR-125a-5p, hsa-miR-6499-3p, hsa-miR-208b-3p,
hsa-miR-4433a-3p, hsa-miR-4477b, hsa-miR-4456, hsa-miR-6835-3p, hsa-miR-367-3p, hsa-miR-4765, hsa-miR-6807-5p, hsa-miR-5582-5p, hsa-miR-3668, hsa-miR-6755-3p, hsa-miR-3120-3p, hsa-miR-548w, hsa-miR-8074, hsa-miR-4540, hsa-miR-548u, hsa-miR-147a, hsa-miR-7-1-3p, hsa-miR-3934-5p, hsa-miR-6787-5p, hsa-miR-6887-3p, hsa-miR-185-3p, hsa-miR-3664-5p, hsa-miR-3125, hsa-miR-548e-3p, hsa-miR-942-3p,
hsa-miR-585-3p, hsa-miR-5586-3p, hsa-miR-671-5p, hsa-miR-6870-5p, hsa-miR-4535, hsa-miR-127-5p, hsa-miR-181b-3p, hsa-miR-151a-5p, hsa-miR-562, hsa-miR-1236-3p, hsa-miR-8055, hsa-miR-1271-5p, hsa-miR-650, hsa-miR-598-3p, hsa-miR-485-5p, hsa-miR-216b-5p, hsa-miR-6791-3p, hsa-miR-6732-5p, hsa-miR-5787, hsa-miR-3912-5p, hsa-miR-892c-5p, hsa-miR-425-5p, hsa-miR-5006-5p, hsa-miR-4328, hsa-miR-152-3p,
hsa-miR-888-5p, hsa-miR-381-3p, hsa-miR-3622b-3p, hsa-miR-6858-5p, hsa-miR-4667-3p, hsa-miR-561-5p, hsa-miR-3675-5p, hsa-miR-374b-3p, hsa-miR-200c-3p, hsa-miR-4735-3p, hsa-miR-4801, hsa-miR-548o-5p, hsa-miR-6088, hsa-miR-4737, hsa-miR-466, hsa-miR-617, hsa-miR-6838-5p, hsa-miR-4694-3p, hsa-miR-4447, hsa-miR-183-5p, hsa-miR-2117, hsa-miR-3166, hsa-miR-1255a, hsa-miR-455-5p, hsa-miR-4510,
hsa-miR-1248, hsa-miR-492, hsa-miR-490-3p, hsa-miR-140-3p, hsa-miR-4253, hsa-miR-6506-5p, hsa-miR-449c-5p, hsa-miR-4778-3p, hsa-miR-6869-5p, hsa-miR-516b-5p, hsa-miR-2467-5p, hsa-miR-4457, hsa-miR-1193, hsa-miR-132-5p, hsa-miR-491-3p, hsa-miR-4424, hsa-miR-3187-3p, hsa-miR-126-5p, hsa-miR-6769b-3p, hsa-miR-4300, hsa-miR-205-3p, hsa-miR-124-3p, hsa-miR-6821-3p, hsa-miR-1343-5p, hsa-miR-6836-3p,
hsa-miR-3939, hsa-miR-181b-2-3p, hsa-miR-6765-5p, hsa-miR-122-5p, hsa-miR-654-3p, hsa-miR-98-5p, hsa-miR-6745, hsa-miR-5002-5p, hsa-miR-873-5p, hsa-miR-1233-3p, hsa-miR-15b-3p, hsa-miR-4275, hsa-miR-8064, hsa-miR-6733-5p, hsa-miR-218-1-3p, hsa-miR-8062, hsa-miR-936, hsa-miR-3941, hsa-miR-410-5p, hsa-miR-4689, hsa-miR-4716-3p, hsa-miR-1234-3p, hsa-miR-92a-1-5p, hsa-miR-609, hsa-miR-4514,
hsa-miR-7158-5p, hsa-miR-3130-5p, hsa-miR-6802-5p, hsa-miR-342-5p, hsa-miR-6782-5p, hsa-miR-548j-3p, hsa-miR-129-5p, hsa-miR-545-5p, hsa-miR-548at-5p, hsa-miR-4287, hsa-miR-4327, hsa-miR-3163, hsa-miR-3159, hsa-miR-483-5p, hsa-miR-4529-5p, hsa-miR-320c, hsa-miR-6797-3p, hsa-miR-7976, hsa-miR-3960, hsa-miR-374c-3p, hsa-miR-548g-5p, hsa-let-7g-3p, hsa-miR-3153, hsa-miR-7154-3p, hsa-miR-519c-3p,
hsa-miR-1208, hsa-miR-1294, hsa-miR-6722-5p, hsa-miR-4739, hsa-miR-4678, hsa-miR-4666a-5p, hsa-miR-4712-5p, hsa-miR-4640-3p, hsa-miR-1263, hsa-miR-4657, hsa-miR-1972, hsa-miR-3140-5p, hsa-miR-6858-3p, hsa-miR-370-5p, hsa-miR-1470, hsa-miR-30b-3p, hsa-miR-7112-5p, hsa-miR-619-3p, hsa-miR-548ap-5p, hsa-miR-32-5p, hsa-miR-6741-5p, hsa-miR-18a-3p, hsa-miR-6073, hsa-miR-3202, hsa-miR-517-5p,
hsa-miR-3689e, hsa-miR-875-5p, hsa-miR-625-5p, hsa-miR-3619-3p, hsa-miR-4524b-5p, hsa-miR-130b-5p, hsa-miR-4633-3p, hsa-miR-656-3p, hsa-miR-7854-3p, hsa-miR-5685, hsa-miR-3619-5p, hsa-miR-4780, hsa-miR-506-5p, hsa-miR-4665-3p, hsa-miR-4709-5p, hsa-miR-3945, hsa-miR-5591-5p, hsa-miR-4768-5p, hsa-miR-711, hsa-miR-6845-3p, hsa-miR-6813-5p, hsa-miR-148a-3p, hsa-miR-6856-3p, hsa-miR-944, hsa-miR-4761-5p,
hsa-miR-4477a, hsa-miR-6809-3p, hsa-miR-16-1-3p, hsa-miR-3689d, hsa-miR-4435, hsa-miR-155-3p, hsa-miR-6736-3p, hsa-miR-3942-3p, hsa-miR-6852-3p, hsa-miR-4513, hsa-miR-3194-3p, hsa-miR-4639-5p, hsa-miR-554, hsa-miR-6511b-3p, hsa-miR-4485-3p, hsa-miR-874-5p, hsa-miR-6768-5p, hsa-miR-378e, hsa-miR-6875-3p, hsa-miR-5089-3p, hsa-miR-92b-5p, hsa-miR-548ac, hsa-miR-6815-3p, hsa-miR-29a-3p, hsa-miR-4720-3p,
hsa-miR-1180-5p, hsa-miR-6779-5p, hsa-miR-6504-3p, hsa-miR-22-3p, hsa-miR-518b, hsa-miR-6837-3p, hsa-miR-766-5p, hsa-miR-802, hsa-miR-4681, hsa-miR-4776-3p, hsa-miR-4252, hsa-miR-4471, hsa-miR-193a-5p, hsa-miR-4281, hsa-miR-6781-5p, hsa-miR-509-3-5p, hsa-miR-409-3p, hsa-miR-26b-3p, hsa-miR-548n, hsa-miR-513c-3p, hsa-miR-3918, hsa-miR-4264, hsa-miR-580-5p, hsa-miR-6788-3p, hsa-miR-4430,
hsa-miR-5009-5p, hsa-miR-34c-5p, hsa-miR-6827-5p, hsa-miR-367-5p, hsa-miR-764, hsa-miR-3714, hsa-miR-4786-5p, hsa-miR-5704, hsa-miR-550a-3p, hsa-miR-1271-3p, hsa-miR-6847-3p, hsa-miR-19a-3p, hsa-miR-7112-3p, hsa-miR-8084, hsa-miR-3690, hsa-miR-5094, hsa-miR-4515, hsa-miR-4669, hsa-miR-146a-5p, hsa-miR-6762-3p, hsa-miR-613, hsa-miR-548o-3p, hsa-miR-412-3p, hsa-miR-335-3p, hsa-miR-3155a,
hsa-miR-19b-1-5p, hsa-miR-1225-3p, hsa-miR-5000-3p, hsa-miR-6758-3p, hsa-miR-6756-3p, hsa-miR-3614-5p, hsa-miR-7152-3p, hsa-miR-2392, hsa-miR-3936, hsa-miR-498-5p, hsa-miR-3678-3p, hsa-miR-7159-3p, hsa-miR-6780b-3p, hsa-miR-4666a-3p, hsa-miR-548t-3p, hsa-miR-4714-5p, hsa-miR-376b-5p, hsa-miR-6838-3p, hsa-miR-376b-3p, hsa-miR-1238-5p, hsa-miR-378a-5p, hsa-miR-451a, hsa-miR-150-3p, hsa-miR-6746-3p, hsa-miR-1288-3p,
hsa-miR-6069, hsa-miR-3127-5p, hsa-miR-203a-3p, hsa-miR-542-3p, hsa-miR-3188, hsa-miR-600, hsa-miR-548ar-3p, hsa-miR-4436b-3p, hsa-miR-4502, hsa-miR-6510-5p, hsa-miR-586, hsa-miR-5693, hsa-miR-592, hsa-miR-3616-3p, hsa-miR-6802-3p, hsa-miR-744-5p, hsa-miR-7114-3p, hsa-miR-3167, hsa-miR-6759-5p, hsa-miR-4673, hsa-miR-125b-2-3p, hsa-miR-3667-3p, hsa-miR-491-5p, hsa-miR-1-5p, hsa-miR-26b-5p,
hsa-miR-4428, hsa-miR-1290, hsa-miR-3621, hsa-miR-221-3p, hsa-miR-2276-3p, hsa-miR-4296, hsa-miR-5189-3p, hsa-miR-4726-5p, hsa-miR-548ah-5p, hsa-miR-4425, hsa-miR-4725-3p, hsa-miR-3129-3p, hsa-miR-4484, hsa-miR-1229-3p, hsa-miR-1909-5p, hsa-miR-6778-3p, hsa-miR-4506, hsa-miR-1299, hsa-miR-182-3p, hsa-miR-377-5p, hsa-miR-196b-5p, hsa-miR-4488, hsa-miR-4273, hsa-miR-3201, hsa-miR-7856-5p,
hsa-miR-487b-3p, hsa-miR-7161-5p, hsa-miR-3191-5p, hsa-miR-642a-5p, hsa-miR-495-5p, hsa-miR-4781-5p, hsa-miR-4308, hsa-miR-182-5p, hsa-miR-409-5p, hsa-miR-3616-5p, hsa-miR-6894-5p, hsa-miR-8059, hsa-miR-4470, hsa-miR-107, hsa-miR-519d-3p, hsa-miR-6779-3p, hsa-miR-132-3p, hsa-miR-765, hsa-miR-1233-5p, hsa-miR-502-3p, hsa-miR-3937, hsa-miR-143-5p, hsa-miR-4525, hsa-miR-3658, hsa-miR-6761-5p,
hsa-miR-627-5p, hsa-miR-4733-5p, hsa-miR-103b, hsa-miR-590-3p, hsa-miR-4664-5p, hsa-miR-635, hsa-miR-6754-3p, hsa-miR-6799-5p, hsa-miR-548x-5p, hsa-miR-122b-5p, hsa-miR-4298, hsa-miR-5011-3p, hsa-miR-5591-3p, hsa-miR-541-3p, hsa-miR-563, hsa-miR-676-5p, hsa-miR-6786-3p, hsa-miR-758-5p, hsa-miR-4441, hsa-miR-1181, hsa-miR-4276, hsa-miR-1228-5p, hsa-miR-551b-3p, hsa-miR-2276-5p, hsa-miR-378h,
hsa-miR-4747-3p, hsa-miR-101-3p, hsa-miR-6777-5p, hsa-miR-1265, hsa-miR-4524a-5p, hsa-miR-518c-3p, hsa-let-7i-5p, hsa-miR-8086, hsa-miR-6828-5p, hsa-miR-4260, hsa-miR-6726-5p, hsa-miR-6812-5p, hsa-miR-1246, hsa-miR-5684, hsa-miR-657, hsa-miR-4676-5p, hsa-miR-196a-3p, hsa-miR-6824-5p, hsa-miR-4534, hsa-miR-299-3p, hsa-miR-2467-3p, hsa-miR-6715b-5p, hsa-miR-5702, hsa-miR-4782-3p, hsa-miR-548h-3p,
hsa-miR-6893-5p, hsa-miR-4463, hsa-miR-6501-3p, hsa-miR-6749-3p, hsa-miR-181a-2-3p, hsa-miR-4638-5p, hsa-miR-762, hsa-miR-4755-3p, hsa-miR-4316, hsa-miR-5187-5p, hsa-miR-7-5p, hsa-miR-6793-3p, hsa-miR-1185-2-3p, hsa-miR-192-5p, hsa-miR-1207-5p, hsa-miR-454-5p, hsa-miR-4729, hsa-miR-4789-5p, hsa-miR-6842-3p, hsa-miR-6510-3p, hsa-miR-548az-5p, hsa-miR-561-3p, hsa-miR-146b-3p, hsa-miR-3657, hsa-miR-659-5p,
hsa-miR-8067, hsa-miR-3660, hsa-miR-5187-3p, hsa-miR-6890-5p, hsa-miR-4303, hsa-miR-4439, hsa-miR-486-3p, hsa-miR-6863, hsa-miR-6800-3p, hsa-miR-4505, hsa-miR-892b, hsa-miR-7706, hsa-miR-4422, hsa-miR-5689, hsa-miR-5579-3p, hsa-miR-302d-5p, hsa-miR-130b-3p, hsa-miR-1909-3p, hsa-miR-208b-5p, hsa-miR-655-5p, hsa-miR-577, hsa-miR-6826-3p, hsa-miR-548ba, hsa-miR-8053, hsa-miR-551b-5p,
hsa-miR-4704-3p, hsa-miR-3650, hsa-miR-219a-5p, hsa-miR-3920, hsa-miR-188-3p, hsa-miR-6737-5p, hsa-miR-5699-3p, hsa-miR-571, hsa-miR-4481, hsa-miR-4489, hsa-miR-5590-5p, hsa-miR-223-5p, hsa-miR-4728-5p, hsa-miR-1260b, hsa-miR-1-3p, hsa-miR-151a-3p, hsa-miR-378c, hsa-miR-96-5p, hsa-miR-8076, hsa-miR-6796-3p, hsa-miR-4446-3p, hsa-miR-329-3p, hsa-miR-1205, hsa-miR-4524a-3p, hsa-miR-662,
hsa-miR-3661, hsa-miR-3927-3p, hsa-miR-668-3p, hsa-miR-4295, hsa-miR-6737-3p, hsa-miR-3678-5p, hsa-miR-4767, hsa-miR-330-5p, hsa-miR-99a-5p, hsa-miR-6769b-5p, hsa-miR-302b-3p, hsa-miR-5683, hsa-miR-3126-3p, hsa-miR-365b-5p, hsa-miR-3972, hsa-miR-4272, hsa-miR-4747-5p, hsa-miR-212-3p, hsa-miR-3140-3p, hsa-miR-4521, hsa-miR-8085, hsa-miR-4705, hsa-miR-1277-3p, hsa-miR-1260a, hsa-miR-219b-5p,
hsa-miR-4641, hsa-miR-548as-5p, hsa-miR-887-5p, hsa-miR-3682-3p, hsa-miR-4526, hsa-miR-1268a, hsa-miR-548d-5p, hsa-miR-5194, hsa-miR-454-3p, hsa-miR-15a-5p, hsa-miR-147b-3p, hsa-miR-4691-5p, hsa-miR-1301-3p, hsa-miR-1249-5p, hsa-miR-4539, hsa-miR-3180, hsa-miR-6816-5p, hsa-miR-4634, hsa-miR-29c-5p, hsa-miR-3127-3p, hsa-miR-516a-3p, hsa-miR-24-1-5p, hsa-miR-4269, hsa-miR-214-3p, hsa-miR-10a-5p,
hsa-miR-1200, hsa-miR-5001-5p, hsa-miR-7705, hsa-miR-4769-5p, hsa-miR-518e-3p, hsa-miR-4745-5p, hsa-miR-10b-5p, hsa-miR-5589-3p, hsa-miR-3925-5p, hsa-miR-193a-3p, hsa-miR-519b-3p, hsa-miR-184, hsa-miR-548h-5p, hsa-miR-4795-5p, hsa-miR-5007-5p, hsa-miR-5705, hsa-miR-1289, hsa-miR-3192-5p, hsa-miR-4799-3p, hsa-miR-4736, hsa-miR-1286, hsa-miR-302a-3p, hsa-miR-5197-5p, hsa-miR-6853-5p, hsa-miR-5581-5p,
hsa-miR-548ae-3p, hsa-miR-6786-5p, hsa-miR-6502-3p, hsa-miR-891a-3p, hsa-miR-596, hsa-miR-564, hsa-miR-6085, hsa-miR-1287-3p, hsa-miR-6789-3p, hsa-miR-296-5p, hsa-miR-6760-3p, hsa-miR-339-5p, hsa-miR-4704-5p, hsa-miR-1288-5p, hsa-miR-1236-5p, hsa-miR-432-5p, hsa-miR-519e-5p, hsa-miR-6074, hsa-miR-6854-3p, hsa-miR-218-2-3p, hsa-miR-4784, hsa-miR-1323, hsa-miR-6731-5p, hsa-miR-4653-5p, hsa-miR-5583-3p,
hsa-miR-1908-5p, hsa-miR-302f, hsa-miR-6744-5p, hsa-miR-5009-3p, hsa-miR-4662b, hsa-miR-122b-3p, hsa-miR-644a, hsa-miR-4709-3p, hsa-miR-3605-5p, hsa-miR-5003-3p, hsa-miR-3128, hsa-miR-4507, hsa-miR-616-5p, hsa-miR-5697, hsa-miR-4796-5p, hsa-miR-6868-5p, hsa-miR-6751-5p, hsa-miR-4668-3p, hsa-miR-7114-5p, hsa-miR-328-5p, hsa-miR-2355-3p, hsa-miR-7702, hsa-miR-198, hsa-miR-548c-5p, hsa-miR-6812-3p,
hsa-miR-380-5p, hsa-miR-488-5p, hsa-miR-7153-5p, hsa-miR-6864-3p, hsa-miR-214-5p, hsa-miR-6882-3p, hsa-miR-548a-5p, hsa-miR-548ao-3p, hsa-miR-6862-5p, hsa-miR-7703, hsa-miR-6884-3p, hsa-miR-5195-5p, hsa-miR-3924, hsa-miR-16-5p, hsa-miR-514b-3p, hsa-miR-6514-5p, hsa-miR-21-5p, hsa-miR-4464, hsa-miR-2110, hsa-miR-655-3p, hsa-miR-552-3p, hsa-miR-1237-5p, hsa-miR-3130-3p, hsa-miR-6129, hsa-miR-620,
hsa-miR-6806-5p, hsa-miR-3132, hsa-miR-500b-3p, hsa-miR-618, hsa-miR-6894-3p, hsa-miR-3180-5p, hsa-miR-744-3p, hsa-miR-6757-5p, hsa-miR-7111-5p, hsa-miR-6797-5p, hsa-miR-18b-5p, hsa-miR-891b, hsa-miR-30d-5p, hsa-miR-3190-3p, hsa-miR-449b-5p, hsa-miR-1266-3p, hsa-miR-4753-3p, hsa-miR-612, hsa-miR-887-3p, hsa-miR-3186-5p, hsa-miR-514b-5p, hsa-miR-29b-3p, hsa-miR-3975, hsa-miR-6130, hsa-miR-513a-5p,
hsa-miR-548e-5p, hsa-miR-124-5p, hsa-miR-205-5p, hsa-miR-515-3p, hsa-miR-601, hsa-miR-520d-3p, hsa-miR-627-3p, hsa-miR-589-5p, hsa-miR-5589-5p, hsa-miR-548p, hsa-miR-5582-3p, hsa-miR-3663-5p, hsa-miR-4433a-5p, hsa-let-7a-2-3p, hsa-miR-4774-3p, hsa-miR-211-5p, hsa-miR-3150a-3p, hsa-miR-4701-3p, hsa-miR-2114-5p, hsa-miR-5007-3p, hsa-miR-181c-3p, hsa-miR-195-3p, hsa-miR-599, hsa-miR-6784-3p, hsa-miR-451b,
hsa-miR-6770-3p, hsa-miR-937-5p, hsa-miR-6089, hsa-miR-8058, hsa-miR-3940-3p, hsa-miR-5000-5p, hsa-miR-4763-5p, hsa-miR-4781-3p, hsa-miR-5008-3p, hsa-miR-6817-3p, hsa-miR-24-2-5p, hsa-miR-770-5p, hsa-miR-1251-5p, hsa-miR-6511b-5p, hsa-miR-4693-5p, hsa-miR-6868-3p, hsa-miR-4498, hsa-miR-637, hsa-miR-3976, hsa-miR-4732-5p, hsa-miR-3922-3p, hsa-miR-6848-5p, hsa-miR-300, hsa-miR-4690-5p, hsa-miR-8079,
hsa-miR-23b-3p, hsa-miR-3182, hsa-miR-3160-5p, hsa-miR-6727-5p, hsa-miR-4717-3p, hsa-miR-330-3p, hsa-miR-371a-3p, hsa-miR-3944-5p, hsa-miR-3152-3p, hsa-miR-597-3p, hsa-miR-6834-5p, hsa-let-7c-5p, hsa-miR-8057, hsa-miR-3135b, hsa-miR-548au-5p, hsa-miR-5002-3p, hsa-miR-452-3p, hsa-miR-3929, hsa-miR-4315, hsa-miR-4263, hsa-miR-4683, hsa-miR-520g-3p, hsa-miR-6876-3p, hsa-miR-6771-5p, hsa-miR-6849-5p,
hsa-miR-324-5p, hsa-miR-548ab, hsa-miR-6758-5p, hsa-miR-1184, hsa-miR-6780a-5p, hsa-miR-371b-3p, hsa-miR-5011-5p, hsa-miR-4755-5p, hsa-miR-4768-3p, hsa-miR-136-3p, hsa-miR-4703-5p, hsa-miR-4676-3p, hsa-miR-29c-3p, hsa-miR-4797-3p, hsa-miR-593-5p, hsa-miR-219a-1-3p, hsa-miR-6068, hsa-miR-7845-5p, hsa-miR-494-5p, hsa-miR-3606-5p, hsa-miR-3691-5p, hsa-miR-6851-3p, hsa-miR-6810-3p, hsa-miR-4466, hsa-miR-4490,
hsa-miR-615-3p, hsa-miR-2681-5p, hsa-miR-6077, hsa-miR-95-5p, hsa-miR-541-5p, hsa-miR-6793-5p, hsa-miR-1296-5p, hsa-miR-873-3p, hsa-miR-4710, hsa-miR-3199, hsa-miR-4999-5p, hsa-miR-7843-3p, hsa-miR-4645-3p, hsa-miR-4259, hsa-miR-3922-5p, hsa-miR-4718, hsa-miR-6746-5p, hsa-miR-3940-5p, hsa-miR-6818-5p, hsa-miR-3913-3p, hsa-miR-3145-3p, hsa-miR-362-3p, hsa-miR-606, hsa-miR-4731-5p, hsa-miR-6780b-5p,
hsa-miR-1304-5p, hsa-miR-548b-3p, hsa-miR-3117-3p, hsa-miR-3689b-3p, hsa-miR-6837-5p, hsa-miR-6875-5p, hsa-miR-1178-3p, hsa-miR-658, hsa-miR-514a-5p, hsa-miR-4437, hsa-miR-6765-3p, hsa-miR-4438, hsa-miR-301a-3p, hsa-miR-493-5p, hsa-miR-4423-3p, hsa-miR-4677-3p, hsa-miR-4499, hsa-miR-4294, hsa-miR-7162-3p, hsa-miR-4277, hsa-miR-4777-3p, hsa-miR-646, hsa-miR-106b-5p, hsa-miR-1202, hsa-miR-4697-5p,
hsa-miR-548b-5p, hsa-miR-8077, hsa-miR-6752-3p, hsa-miR-1302, hsa-miR-3142, hsa-miR-4465, hsa-miR-298, hsa-miR-6125, hsa-miR-7161-3p, hsa-miR-3916, hsa-miR-494-3p, hsa-miR-514a-3p, hsa-miR-4433b-5p, hsa-miR-4697-3p, hsa-miR-373-5p, hsa-miR-4774-5p, hsa-miR-501-5p, hsa-miR-6817-5p, hsa-miR-548aq-5p, hsa-miR-3663-3p, hsa-miR-4474-5p, hsa-miR-30c-5p, hsa-miR-3659, hsa-miR-296-3p, hsa-miR-3652,
hsa-miR-6807-3p, hsa-miR-6886-3p, hsa-miR-6800-5p, hsa-miR-7154-5p, hsa-miR-6512-5p, hsa-miR-2054, hsa-miR-5692c, hsa-miR-558, hsa-miR-675-5p, hsa-miR-302a-5p, hsa-miR-5189-5p, hsa-miR-548z, hsa-miR-6826-5p, hsa-miR-7155-5p, hsa-miR-30a-3p, hsa-miR-382-5p, hsa-miR-6831-5p, hsa-miR-938, hsa-miR-6895-3p, hsa-miR-500a-3p, hsa-miR-6822-5p, hsa-miR-187-3p, hsa-miR-2115-5p, hsa-miR-4538, hsa-miR-4307,
hsa-miR-144-5p, hsa-miR-6806-3p, hsa-miR-4650-3p, hsa-miR-27b-5p, hsa-miR-6892-3p, hsa-miR-3162-5p, hsa-miR-3116, hsa-miR-4306, hsa-miR-1911-3p, hsa-miR-628-5p, hsa-miR-6790-5p, hsa-miR-4735-5p, hsa-miR-24-3p, hsa-miR-1228-3p, hsa-miR-7849-3p, hsa-miR-4283, hsa-miR-106a-5p, hsa-miR-6717-5p, hsa-miR-208a-3p, hsa-miR-34a-3p, hsa-miR-574-3p, hsa-miR-4446-5p, hsa-miR-3177-5p, hsa-miR-5694, hsa-miR-532-3p,
hsa-miR-4699-3p, hsa-miR-4746-3p, hsa-miR-4666b, hsa-miR-193b-3p, hsa-miR-200c-5p, hsa-miR-9-5p, hsa-miR-939-3p, hsa-miR-6722-3p, hsa-miR-7-2-3p, hsa-miR-4301, hsa-miR-634, hsa-miR-6738-3p, hsa-miR-3146, hsa-miR-651-5p, hsa-miR-16-2-3p, hsa-miR-6839-3p, hsa-miR-363-5p, hsa-miR-1275, hsa-miR-507, hsa-miR-92b-3p, hsa-miR-378j, hsa-miR-875-3p, hsa-miR-4282, hsa-miR-6795-5p, hsa-miR-7843-5p,
hsa-miR-519a-3p, hsa-miR-6872-3p, hsa-miR-376c-5p, hsa-miR-767-3p, hsa-miR-320a-3p, hsa-miR-552-5p, hsa-miR-18b-3p, hsa-miR-4798-5p, hsa-miR-337-3p, hsa-miR-324-3p, hsa-miR-4779, hsa-miR-4434, hsa-miR-483-3p, hsa-miR-1295a, hsa-miR-224-5p, hsa-miR-6083, hsa-miR-499b-3p, hsa-miR-1298-5p, hsa-miR-651-3p, hsa-miR-4522, hsa-miR-375-3p, hsa-miR-4770, hsa-miR-3921, hsa-miR-3184-5p, hsa-miR-3617-5p,
hsa-miR-3685, hsa-miR-9500, hsa-miR-329-5p, hsa-miR-4649-3p, hsa-miR-2116-5p, hsa-miR-431-5p, hsa-miR-5193, hsa-miR-6079, hsa-miR-134-3p, hsa-miR-7113-3p, hsa-miR-4279
